# ASF1A (anti-silencing function 1A histone chaperone)

Organism: Homo sapiens
Source: TransmiR v3, ChIP-seq

Level 1: binding at a predicted promoter (1):
hsa-mir-3159

Level 2: binding at a promoter supported by high-throughput data (1):
hsa-mir-580
